GDP-Man:Man(3)GlcNAc(2)-PP-Dol alpha-1,2-mannosyltransferase activity
Schizosaccharomyces pombe, Gene Ontology annotations

Catalysis of the reaction: an alpha-D-Man-(1->3)-[alpha-D-Man-(1->6)]-beta-D-Man-(1->4)-beta-D-GlcNAc-(1->4)-alpha-D-GlcNAc-diphospho-di-trans,poly-cis-dolichol + 2 GDP-alpha-D-mannose = an alpha-D-Man-(1->2)-alpha-D-Man-(1->2)-alpha-D-Man-(1->3)-[alpha-D-Man-(1->6)]-beta-D-Man-(1->4)-beta-D-GlcNAc-(1->4)-alpha-D-GlcNAc-diphospho-di-trans,poly-cis-dolichol + 2 GDP + 2 H+.

Identifier: GO:0004377
Parent terms: is a alpha-1,2-mannosyltransferase activity; is a GlcNAc(2)-PP-Dol mannosyltransferase activity
Aspect: molecular function
Evidence codes: EXP inferred from experiment; IBA biological aspect of ancestor; IEA electronic annotation

Genes annotated directly (1):
- alg11 (GDP-Man:Man3GlcNAc2-PP-Dol alpha-1,2-mannosyltransferase Alg11): enables, EXP PMID:11015724; IEA; IBA
